GO term: succinyl-CoA:3-oxo-acid CoA-transferase activity
Species: Drosophila melanogaster
Database: Gene Ontology annotations
Description: Catalysis of the reaction: succinyl-CoA + a 3-oxo acid = succinate + a 3-oxo-acyl-CoA.
Identifier: GO:0008260
Synonyms: 3-oxoacid CoA-transferase activity; Succinyl-CoA:3-ketoacid-CoA transferase
Parent terms: is a CoA-transferase activity
Aspect: molecular function
Evidence codes: IBA biological aspect of ancestor; IDA direct assay; IEA electronic annotation

Genes annotated directly (1):
- SCOT (Succinyl-CoA:3-ketoacid CoA transferase): enables, IDA PMID:24100554; IEA; IBA
